Curated Gene Ontology annotations of one organism
Evidence codes: ISS sequence or structural similarity

G protein activity (molecular function, GO:0003925)
- P22129 (Ras-related protein Rab-11B): enables, ISS
- P22127 (Ras-related protein Rab-10): enables, ISS

GDP binding (molecular function, GO:0019003)
- P22129: enables, ISS
- P22127: enables, ISS

GTP binding (molecular function, GO:0005525)
- P22129: enables, ISS
- P22127: enables, ISS

GTPase activity (molecular function, GO:0003924)
- P22123 (Ras-related protein O-Krev): enables, ISS
- P22129: enables, ISS
- P22127: enables, ISS

Golgi to plasma membrane protein transport (biological process, GO:0043001)
- P22127: involved in, ISS

Golgi to plasma membrane transport (biological process, GO:0006893)
- P22127: involved in, ISS

axonogenesis (biological process, GO:0007409)
- P22127: involved in, ISS

cellular response to acidic pH (biological process, GO:0071468)
- P22129: involved in, ISS

cellular response to insulin stimulus (biological process, GO:0032869)
- P22127: involved in, ISS

constitutive secretory pathway (biological process, GO:0045054)
- P22129: involved in, ISS

endocytic recycling (biological process, GO:0032456)
- P22129: involved in, ISS

endoplasmic reticulum tubular network organization (biological process, GO:0071786)
- P22127: involved in, ISS

endosomal transport (biological process, GO:0016197)
- P22127: involved in, ISS

establishment of neuroblast polarity (biological process, GO:0045200)
- P22127: involved in, ISS

establishment of protein localization to endoplasmic reticulum membrane (biological process, GO:0097051)
- P22127: involved in, ISS

insulin secretion involved in cellular response to glucose stimulus (biological process, GO:0035773)
- P22129: involved in, ISS

melanosome transport (biological process, GO:0032402)
- P22129: involved in, ISS

polarized epithelial cell differentiation (biological process, GO:0030859)
- P22127: involved in, ISS

protein localization to basolateral plasma membrane (biological process, GO:1903361)
- P22127: involved in, ISS

protein localization to plasma membrane (biological process, GO:0072659)
- P22127: involved in, ISS

receptor recycling (biological process, GO:0001881)
- P22129: involved in, ISS

regulated exocytosis (biological process, GO:0045055)
- P22129: involved in, ISS

regulation of cilium assembly (biological process, GO:1902017)
- P22129: involved in, ISS

regulation of endocytic recycling (biological process, GO:2001135)
- P22129: involved in, ISS

regulation of monoatomic anion transport (biological process, GO:0044070)
- P22129: involved in, ISS

regulation of protein localization to cell surface (biological process, GO:2000008)
- P22129: involved in, ISS

transferrin transport (biological process, GO:0033572)
- P22129: involved in, ISS

vesicle-mediated transport (biological process, GO:0016192)
- P22127: involved in, ISS

Golgi apparatus (cellular component, GO:0005794)
- P22127: located in, ISS

cilium (cellular component, GO:0005929)
- P22127: located in, ISS

cytoplasm (cellular component, GO:0005737)
- MVP (Major vault protein): located in, ISS

cytoplasmic vesicle (cellular component, GO:0031410)
- P22129: located in, ISS

endoplasmic reticulum membrane (cellular component, GO:0005789)
- P22127: located in, ISS

endoplasmic reticulum tubular network (cellular component, GO:0071782)
- P22127: located in, ISS

endosome (cellular component, GO:0005768)
- P22127: located in, ISS

endosome membrane (cellular component, GO:0010008)
- P22127: located in, ISS

exocyst (cellular component, GO:0000145)
- P22127: colocalizes with, ISS

insulin-responsive compartment (cellular component, GO:0032593)
- P22127: located in, ISS

membrane (cellular component, GO:0016020)
- P56698 (Probable voltage-dependent N-type calcium channel subunit alpha-1B): located in, ISS

nucleus (cellular component, GO:0005634)
- MVP: located in, ISS

phagocytic vesicle (cellular component, GO:0045335)
- P22129: located in, ISS

plasma membrane (cellular component, GO:0005886)
- P22127: colocalizes with, ISS

recycling endosome (cellular component, GO:0055037)
- P22127: located in, ISS

recycling endosome membrane (cellular component, GO:0055038)
- P22129: located in, ISS
- P22127: located in, ISS

synaptic vesicle (cellular component, GO:0008021)
- P22129: located in, ISS

trans-Golgi network (cellular component, GO:0005802)
- P22127: located in, ISS

Organism: Diplobatis ommata
